microRNA set: Fatty Liver
Species: Homo sapiens
Database: miEAA, MNDR precursor

microRNAs (12):
- hsa-mir-664a
- hsa-mir-124-3
- hsa-mir-203a
- hsa-mir-371a
- hsa-mir-486-1
- hsa-mir-509-1
- hsa-mir-1184-1
- hsa-mir-124-2
- hsa-mir-663a
- hsa-mir-1972-1
- hsa-mir-451a
- hsa-mir-151a
